tissue development (GO:0009888)
Rattus norvegicus, miEAA, GO Annotations indirect mature

microRNAs (2):
- rno-miR-122-5p
- rno-miR-7a-5p
